Organism: Homo sapiens
Source: Harmonizome dataset GWASdb SNP-Phenotype Associations
Set type: phenotype
Association: gene-phenotype associations by manual GWAS curation
Measurement: genetic association by data aggregation from genome-wide association and other genetic association studies

Genes (15):
- LDLR (low density lipoprotein receptor)
- SLC30A8 (solute carrier family 30 member 8)
- LRP1 (LDL receptor related protein 1)
- DAB2IP (DAB2 interacting protein)
- CDKN2B-AS1 (CDKN2B and CDKN2A antisense cis and trans regulatory RNA 1)
- TDRD10 (tudor domain containing 10)
- MPPED2 (metallophosphoesterase domain containing 2)
- GPC6 (glypican 6)
- KCNIP3 (potassium voltage-gated channel interacting protein 3)
- RORA (RAR related orphan receptor A)
- IL6R (interleukin 6 receptor)
- PGR (progesterone receptor)
- MYT1L (myelin transcription factor 1 like)
- ZNF665 (zinc finger protein 665)
- BMP4 (bone morphogenetic protein 4)

Gene list: dilatation of the abdominal aorta
Link: http://jjwanglab.org/gwasdb/gwasdb2/gwasdb2/go_trait/HP:0005112
